Compound: MU1700
Species: Homo sapiens
Database: Probes & Drugs

Targets (8):
- BMPR1B (bone morphogenetic protein receptor type 1B): biochemical pActivity 7.39; cellular pActivity 6.0
- BMPR1A (bone morphogenetic protein receptor type 1A): biochemical pActivity 6.37; cellular pActivity 6.3
- ACVR1 (activin A receptor type 1): inhibitor; biochemical pActivity 8.22; cellular pActivity 6.65
- ACVRL1 (activin A receptor like type 1): inhibitor; biochemical pActivity 7.89; cellular pActivity 7.57
- ACVR1B (activin A receptor type 1B): cellular pActivity 7.57
- DDR1 (discoidin domain receptor tyrosine kinase 1): biochemical pActivity 6.3
- FLT3 (fms related receptor tyrosine kinase 3): biochemical pActivity 6.12; cellular pActivity 4.54
- MAP4K5 (mitogen-activated protein kinase kinase kinase kinase 5): biochemical pActivity 6.27; cellular pActivity 4.97
